Organism: Homo sapiens
Source: Rat Genome Database disease ontology annotations
Evidence codes: IAGP association of genotype and phenotype

Genes annotated directly (1):
- FSIP2 (fibrous sheath interacting protein 2): IAGP from ClinVar; IAGP from OMIM; IAGP from ClinVar PMID:25741868

Disease: spermatogenic failure 34
A spermatogenic failure characterized by multiple morphologic abnormalities of the flagella, resulting in immotile spermatozoa and infertility that has material basis in homozygous or compound heterozygous mutation in the FSIP2 gene on chromosome 2q32.1.
Identifier: DOID:0111911
Synonyms: SPGF34
Parent terms: is a autosomal recessive disease; is a spermatogenic failure
